Lysosomal acid lipase deficiency
Homo sapiens, Harmonizome dataset DISEASES Text-mining Gene-Disease Association Evidence Scores 2025

Lysosomal acid lipase A (LIPA) deficiency is a lipid storage disease that can result in 1) an early-onset severe form, Wolman disease (see this term), or 2) a less severe form, cholesteryl ester storage disease (see this term), of cholesteryl ester accumulation in the body (liver, spleen, macrophages). Wolman disease is characterized by neonatal abdominal distension, major or even massive hepatosplenomegaly and calcified adrenal glands, cholesteryl ester storage disease presents with microvesicular steatosis leading to hepatomegaly and hypercholesterolaemia with subsequent liver failure and accelerated atherosclerosis. (Orphanet Rare Disease Ontology, Orphanet_275761)

Set type: disease
Association: gene-disease associations from automated text-mining of biomedical literature
Measurement: association by text-mining

Genes (187):
LIPA, NPC1, NPC2, LIPF, SMPD1, LDLRAP1, LIPM, CHIT1, LDLR, ABCG5, APOB, ABCG8, PNPLA2, ABCA1, ABHD5, SOAT2, PCSK9, PNPLA3, IDS, IDUA, GPT, GLA, LIPE, FGF19, PNPLA5,
LIPJ, MGLL, TFEB, TPP1, CTSD, HMGCR, CH25H, SERPINA1, TM6SF2, NPC1L1, LAMP1, LIPG, LPL, APOE, NPB, LIPC, LAMP2, APOA1, SCARB2, MBOAT7, SOAT1, NAGLU, DHCR7, PSAP, CYP7A1,
STAP1, SCARB1, GALNS, ABCG1, DGAT1, APOC2, CYP27A1, CD5L, SGPL1, PPT1, SREBF2, XPR1, PLIN2, ARSA, SGSH, GPD1, MTTP, PLIN1, PPARG, CYP11A1, CTSA, SLC2A6, ALB, CLN3, ASAH1,
PNLIP, VMA22, APOC3, UGCG, STAR, NR1H4, DGAT2, VMA12, GPIHBP1, PLIN3, CD36, CTNS, VSTM4, CES3, ACOX2, MTOR, HADHA, FAM117B, SREBF1, LGALS1, CFTR, ANGPTL3, DORIP1, HSD17B13, LCAT,
CARF, NCEH1, CAPN8, PPARA, GALC, CETP, SLC17A5, EBP, ITGAM, CPT1A, UGT3A1, SAMD9, TFE3, STARD3, INS, OSBP, SORT1, CLN8, NEU1, HSD3B7, APOA5, VLDLR, SCAP, GUSB, GLB1,
CYP46A1, HGSNAT, ABCA6, CCL18, DNAH8, CES4A, MGAM, GPNMB, CTTNBP2, SLC2A8, SCP2, CP, MCOLN1, MC2R, BAAT, CTSS, CES1, NAGA, ATG7, UAP1L1, CYP7B1, NBR1, SHF, VAMP8, WDR12,
CELSR2, FOXA2, GPT2, STX2, MYLIP, HMGCS1, SI, LMF1, NR0B1, EMILIN1, CD68, OSBPL5, AGPAT2, AIDA, STX17, PCBP4, DGUOK, SLC27A5, GCKR, PPIG, SUMF1, IL1B, MMP12, PPP1R3B, AADAC,
ATG5, ARL8B, NNT, ATP6AP1, TALDO1, CD300C, CPT2, RAB7A, ATP7B, ABCB11, HSD11B2, SNF8
